Organism: Candida parapsilosis CDC317
Source: Gene Ontology annotations
Aspect: molecular function
Evidence codes: IEA electronic annotation

Genes annotated directly (2):
- BUD16: enables, IEA
- CPAR2_602630: enables, IEA

GO term: pyridoxal kinase activity
Catalysis of the reaction: ATP + pyridoxal = ADP + pyridoxal 5'-phosphate.
Identifier: GO:0008478
Parent terms: is a kinase activity; is a phosphotransferase activity, alcohol group as acceptor
